GO term: cellular response to gonadotropin-releasing hormone
Species: Macaca mulatta
Database: Gene Ontology annotations
Description: Any process that results in a change in state or activity of a cell (in terms of movement, secretion, enzyme production, gene expression, etc.) as a result of a gonadotropin-releasing hormone stimulus. Gonadotropin-releasing hormone (GnRH) is a peptide hormone responsible for the release of follicle-stimulating hormone (FSH) and luteinizing hormone (LH) from the anterior pituitary. GnRH is synthesized and released by the hypothalamus.
Identifier: GO:0097211
Synonyms: cellular response to GnRH; cellular response to gonadotrophin-releasing hormone
Parent terms: is a cellular response to peptide hormone stimulus; is a response to gonadotropin-releasing hormone
Aspect: biological process
Evidence codes: IEA electronic annotation

Genes annotated directly: involved in, IEA (4):
CRHBP GNRHR GNRHR2 GPR173
